# interleukin-22-mediated signaling pathway

Organism: Sus scrofa
Source: Gene Ontology annotations
Aspect: biological process
Evidence codes: IEA electronic annotation

The series of molecular signals initiated by interleukin-22 binding to its receptor on the surface of a target cell, and ending with the regulation of a downstream cellular process, e.g. transcription.

Genes annotated directly (2):
- IL22RA1 (interleukin 22 receptor subunit alpha 1): involved in, IEA
- IL22RA2 (interleukin 22 receptor subunit alpha 2): involved in, IEA

Identifier: GO:0140865
Synonyms: IL-22-mediated signaling pathway; interleukin-22-mediated signalling pathway
Parent terms: is a cytokine-mediated signaling pathway
